Ferroptosis suppressors, FerrDb: gene and evidence
Organism: Homo sapiens

MIR18A: miR-18a promotes glioblastoma development by down-regulating ALOXE3-mediated ferroptotic and anti-migration activities. miR-18a directly targets ALOXE3 and suppresses its expression in GBM cells [MIR18A inhibits ALOXE3, ALOXE3 promotes Ferroptosis; deduced; PMID 33579899]
RARRES2: Chemerin inhibition increases oxidized lipid and enhances ferroptosis susceptibility [RARRES2 inhibits Ferroptosis; validated; PMID 33757970]
USP11: USP11 ablation inhibits cell proliferation and sensitizes H1299 cells to ferroptosis during ROS-mediated stress [USP11 promotes NRF2, NRF2 inhibits Ferroptosis; validated; PMID 33531626] Overexpression of USP11 significantly ameliorate oxidative stress-induced ferroptosis, thus relieving IVDD by increasing Sirt3 [USP11 promotes SIRT3, SIRT3 inhibits Ferroptosis; validated; PMID 37099926]
NFE2L1: We find that NFE2L1 can promote ferroptosis resistance, independent of NFE2L2, by maintaining the expression of glutathione peroxidase 4 (GPX4), a key protein that prevents lethal lipid peroxidation [NFE2L1 promotes GPX4, GPX4 inhibits Ferroptosis; validated; PMID 35271393] The transcription factor nuclear factor erythroid-2, like-1 (NFE2L1) protects from ferroptosis by sustaining proteasomal activity [NFE2L1 promotes GPX4, GPX4 inhibits Ferroptosis; validated; PMID 34999280] NFE2L1 restrains ferroptosis by transcriptionally regulating HJURP and participates in the progress of oral squamous cell carcinoma [NFE2L1 promotes HJURP, HJURP inhibits Ferroptosis; validated; PMID 37848756]
HLF: Subsequently, HLF promotes the ferroptosis resistance in TNBC cells via GGT1 and ultimately facilitates the malignant tumor progression [HLF promotes GGT1, GGT1 promotes GPX4, GPX4 inhibits Ferroptosis; validated; PMID 34991659]
TIGAR: Thus, these results suggest that TIGAR induces ferroptosis resistance in CRC cells via the ROS/AMPK/SCD1 signaling pathway [TIGAR inhibits ROS, ROS promotes AMPK, AMPK inhibits SCD1, SCD1 inhibits Ferroptosis; validated; PMID 35271998] TIGAR inhibits adenine-induced ferroptosis in human proximal tubular epithelial cells by activating the mTOR/S6KP70 signaling pathway [TIGAR promotes (mTOR/S6KP70), (mTOR/S6KP70) inhibits Ferroptosis; validated; PMID 37140263] TIGAR reduces neuronal ferroptosis by inhibiting succinate dehydrogenase activity in cerebral ischemia [TIGAR promotes GPX4, GPX4 inhibits Ferroptosis; validated; PMID 38494143]
LRP8: LRP8 promotes ferroptosis resistance in cancer cells [LRP8 promotes GPX4, GPX4 inhibits Ferroptosis; validated; PMID 35637349]
PCBP1: Poly(rC)-binding protein 1 represses ferritinophagy-mediated ferroptosis in head and neck cancer [PCBP1 inhibits Ferroptosis; validated; PMID 35290903] The findings show that borax promotes ferroptosis, autophagy, and apoptosis by suppressing PCBP1 [PCBP1 inhibits Ferroptosis; validated; PMID 36988300] Also, PCBP1 knockdown increased erastin-mediated ferroptosis in T24 and UMUC3 cells, while PCBP1 overexpression decreased erastin-mediated ferroptosis in T24 and UMUC3 cells [PCBP1 inhibits LACTB, LACTB inhibits PISD, PISD inhibits Ferroptosis; validated; PMID 37157950] PCBP1 reduces the occurrence of ferroptosis by increasing the expression level of intracellular ferritin in osteoblasts under a high glucose environment [PCBP1 inhibits Ferroptosis; validated; PMID 38495481]
DKK1: DKK1 increases the expression of SLC7A11 to protect metastasizing cancer cells from lipid peroxidation and ferroptosis [DKK1 promotes SLC7A11, SLC7A11 inhibits Ferroptosis; validated; PMID 35296660]
MIR23A: MiR-23a-3p overexpression attenuated sorafenib-induced ferroptosis [MIR23A inhibits ACSL4, ACSL4 promotes Ferroptosis; validated; PMID 34980204] MiR-23a-3p mitigates ferroptosis by downregulating PTEN in CEnCs [MIR23A inhibits PTEN, PTEN promotes Ferroptosis; deduced; PMID 39581360]
NKAP: RNA binding protein NKAP protects glioblastoma cells from ferroptosis by promoting SLC7A11 mRNA splicing in an m 6 A-dependent manner [NKAP promotes SLC7A11, SLC7A11 inhibits Ferroptosis; validated; PMID 35064112]
MIR124-3: miR-124-3p in HM-exos downregulates Steap3 expression to inhibit ferroptosis, thereby attenuating graft IRI, which might be a promising strategy to treat IRI in steatotic grafts [MIR124-3 inhibits STEAP3, STEAP3 promotes Ferroptosis; validated; PMID 35459211]
PSTK: These findings thus suggested that PSTK can protect HCC cells against the induction of ferroptosis by maintaining GSH metabolism and folate biosynthesis [PSTK promotes GPX4, GPX4 inhibits Ferroptosis; validated; PMID 34983546]
RIPK3: Inactivation of RIP3 kinase sensitizes to 15LOX/PEBP1-mediated ferroptotic death [RIPK3 inhibits (PEBP1-15LOX), (PEBP1-15LOX) promotes Ferroptosis; validated; PMID 35101798]
TXNRD1: It was shown that TXNRD1 is a strong negative modulator of ferroptosis susceptibility in pancreatic cancer cells [TXNRD1 inhibits Ferroptosis; validated; PMID 35008976]
LTBP2: Taken together, these findings indicated that inhibition of LTBP2 inactivates with low GPX4 expression and GSH depletion, leading to increases production of lipid ROS and MDA in cellular, resulting in ferroptosis [LTBP2 promotes GPX4, GPX4 inhibits Ferroptosis; validated; PMID 35968244]
FAF1: FAF1 blocks ferroptosis by inhibiting peroxidation of polyunsaturated fatty acids [FAF1 inhibits Ferroptosis; validated; PMID 35467997]
C19orf12: C19orf12 ablation causes ferroptosis in mitochondrial membrane protein-associated with neurodegeneration [C19orf12 inhibits Ferroptosis; validated; PMID 35182730]
MIR19A: In addition, ferroptosis was suppressed by miR-19a through inhibiting IREB2 [miR-19a inhibits IREB2, IREB2 promotes Ferroptosis; validated; PMID 35599631]
NUP62: In summary, our results demonstrated that the activation of the P62-Keap1-NRF2 pathway prevents radiation-induced ferroptosis in RILI cells, providing a theoretical basis of finding a potential therapeutic approach for RILI [NUP62 inhibits Keap1, Keap1 inhibits NRF2, NRF2 inhibits Ferroptosis; validated; PMID 35847598] P62 Inhibits Erastin-Induced Ferroptosis in Hepatocytes [NUP62 inhibits keap1, keap1 inhibits NRF2, NRF2 inhibits Ferroptosis; validated; PMID 35910831] P62 overexpression facilitates ferroptosis and inhibits SLC7A11 expression in p53 mutant GBM, while attenuates ferroptosis and promotes SLC7A11 expression in p53 wild-type GBM [NUP62 promotes SLC7A11, SLC7A11 inhibits Ferroptosis; validated; PMID 35216629] Our study proved that entacapone treatment stimulated p62 and induced the dissociation of KEAP1 and NRF2, thereby stabilizing NRF2 and inhibiting ferroptosis [NUP62 inhibits KEAP1, KEAP1 inhibits NRF2, NRF2 inhibits Ferroptosis; validated; PMID 35691001]
NR1H4: Pharmacological activation of FXR inhibits ferroptosis in HK2 cells [NR1H4 inhibits Ferroptosis; validated; PMID 35767918] Furthermore, FXR inhibited ferroptosis in ex vivo mouse hepatocytes and human hepatocytes differentiated from induced pluripotent stem cells [NR1H4 promotes FSP1, FSP1 inhibits Ferroptosis, NR1H4 promotes PPARα, PPARα inhibits Ferroptosis, NR1H4 promotes GPX4, GPX4 inhibits Ferroptosis, NR1H4 promotes ACSL3, ACSL3 inhibits Ferroptosis, NR1H4 promotes SCD1, SCD1 inhibits Ferroptosis; validated; PMID 37903763] FXR deficiency induced ferroptosis via modulation of the CBP-dependent p53 acetylation to suppress breast cancer growth and metastasis [NR1H4 inhibits Ferroptosis; validated; PMID 39543094]
ADAMTS9-AS1: Long non-coding RNA ADAMTS9-AS1 attenuates ferroptosis by Targeting microRNA-587/solute carrier family 7 member 11 axis in epithelial ovarian cancer [ADAMTS9-AS1 inhibits microRNA-587, microRNA-587 inhibits SLC7A11, SLC7A11 inhibits Ferroptosis; validated; PMID 35311457]
TBX1: These results show that TBX1 silencing can promote ferroptosis in H9c2 cells [TBX1 promotes miR-193a-3p, miR-193a-3p inhibits TGF- β2, TGF- β2 promotes Ferroptosis; validated; PMID 35035663]
MiR-706: Overexpression of miR-706 could inhibit the expression of Ptgs2 and the activity of ferroptosis, thereby attenuated cellular injury [miR-706 inhibits Ptgs2, Ptgs2 promotes Ferroptosis; validated; PMID 35485136]
YAP1: YAP1 alleviates sepsis-induced acute lung injury via inhibiting ferritinophagy-mediated ferroptosis [YAP1 inhibits Ferroptosis; validated; PMID 35979359] Activation of YAP attenuates lenvatinib-induced ferroptosis [YAP1 inhibits Ferroptosis; validated; PMID 36374802] YAP1 inhibits ferritinophagy-mediated ferroptosis in hepatocytes, and YAP1 deficiency aggravates sepsis-induced liver injury [YAP1 inhibits Ferroptosis; validated; PMID 36182901] We also discovered that the expression of YAP1 declined in the erastin-treated chondrocytes, and the administration of Sar reduced this decline caused by erastin (Fig. 5C), this indicates that YAP1 comes into antagonism with the progression of ferroptosis [YAP1 inhibits Ferroptosis; validated; PMID 37879209] Overall, our data suggest that YAP1 ameliorates PM2.5-induced lung injury by inhibiting NLRP3-mediated pyroptosis and SL7A11-dependent ferroptosis [YAP1 inhibits SLC7A11, SLC7A11 promotes Ferroptosis; validated; PMID 36863160] In conclusion, YAP1 ameliorated cochlear hair cell injury by upregulating FTL and TFRC to suppress ferroptosis [YAP1 promotes FTL, FTL inhibits Ferroptosis, YAP1 promotes TFRC, TFRC inhibits Ferroptosis; validated; PMID 36889225] YAP1 inhibits ferroptosis in CRPC cells [YAP1 promotes SLC1A5, SLC1A5 inhibits Ferroptosis, YAP1 promotes GLS1, GLS1 inhibits Ferroptosis; validated; PMID 37773303] Overexpression of YAP1 could significantly enhance the proliferation, migration, and invasion of trophoblasts, and inhibit ferroptosis [YAP1 promotes SLC7A11, SLC7A11 inhibits Ferroptosis, YAP1 promotes GPX4, GPX4 inhibits Ferroptosis; validated; PMID 38526774] Further, the present study suggested that Yap1 could inhibit ferritinophagy-mediated ferroptosis in the hippocampus via inhibiting mitochondrial fission, thus reducing cognitive dysfunction in SAE mice [YAP1 inhibits Ferroptosis; validated; PMID 39400418]
